# low tension glaucoma

Organism: Saccharomyces cerevisiae S288C
Source: Alliance of Genome Resources disease annotations
Evidence codes: IEA electronic annotation

An open-angle glaucoma characterized by increased intrinsic resistance to aqueous outflow without known secondary causes, an anatomically narrow anterior chamber angle, or elevated intraocular pressure compared to the average population. Normal tension glaucoma has symptom progressive decreased vision and progressive loss of peripheral vision.

Associated genes (2):
- SOD1 (superoxide dismutase SOD1): marker via orthology, IEA based on SOD1 (Hsa) | implicated via orthology, IEA based on Sod1 (Mmu)
- HSP60 (chaperone ATPase HSP60): implicated via orthology, IEA based on Hspd1 (Rno)

Identifier: DOID:13544
Synonyms: low tension glaucomas
Parent terms: is a open-angle glaucoma; is a optic nerve disease
